ZNF701 (zinc finger protein 701)
Homo sapiens, DoRothEA, low-confidence levels D and E

Confidence scale: A (highest, curated) to E (lowest, predicted from motifs or co-expression)

Confidence E, positive mode of regulation (218):
AASDH, ACVR2B, AGBL2, ALG10, ALG10B, ANKRD49, AP5M1, APAF1, ASB7, ASTE1, BROX, C2orf68, C5orf63, C6orf62, CASP8AP2, CCDC142, CDK13, CEPT1, CLN3, CMTR2, COG2, COG8, CRNKL1, CYB561D1, CYB5R5,
DBR1, DCLRE1C, DDX17, DHFR2, DNAJC28, EDRF1, ELMOD2, ENTPD5, ERCC6, ERI2, EXOC1, EXOC7, FAIM, FAN1, FASTKD3, FBXO22, FKBP15, FPGT, GFM2, GLE1, GNPTAB, GOPC, GTF3C3, GUF1, GXYLT1,
HARS2, HAUS3, HEATR5B, HEATR6, HPS3, ICE2, IRAK4, JKAMP, JRK, KCTD18, KIN, KLHL12, KLHL27, KMT5B, KRIT1, LBHD1, LHX4, LIG4, LRTOMT, LTN1, MAP10, MCM9, MED23, MGA, MLH3,
MTERF1, MTIF2, MTMR4, MTNAP1, NAPEPLD, NCBP3, NHLRC3, NME6, NSUN3, NUP160, OARD1, PGBD2, PGBD4, PIGM, PIGV, PKN2, PMS2, POLG2, PRR14L, PUS7L, QNG1, RAG1, RELCH, RESF1, REST,
RMI1, RNASEL, RNF170, RPAP2, SCYL3, SEPSECS, SETD4, SLC35D1, SLC39A9, SLC71A2, SLF2, SLFN12, SMARCAD1, SMC6, SNX15, SP1, SPG11, SPIN3, SRSF6, SUPT20H, TAB3, TASOR, TCEANC2, THAP6, TIRAP,
TMEM184C, TMEM68, TRIM56, TRIP11, TRMT10B, TRMT13, TRMT2B, TSGA10, UBE3B, UNC119B, USF3, VHL, WDR11, WDR5B, WDR73, ZBTB14, ZBTB3, ZDHHC6, ZFP3, ZFP30, ZKSCAN1, ZKSCAN3, ZKSCAN4, ZMYM1, ZNF112,
ZNF175, ZNF180, ZNF181, ZNF182, ZNF2, ZNF223, ZNF225, ZNF234, ZNF235, ZNF264, ZNF268, ZNF28, ZNF320, ZNF33A, ZNF33B, ZNF350, ZNF354C, ZNF396, ZNF397, ZNF417, ZNF429, ZNF430, ZNF440, ZNF45, ZNF468,
ZNF507, ZNF518A, ZNF525, ZNF527, ZNF528, ZNF530, ZNF549, ZNF557, ZNF585A, ZNF585B, ZNF587, ZNF594, ZNF599, ZNF606, ZNF611, ZNF616, ZNF619, ZNF623, ZNF646, ZNF675, ZNF681, ZNF717, ZNF737, ZNF75D, ZNF763,
ZNF765, ZNF772, ZNF776, ZNF780A, ZNF808, ZNF813, ZNF816, ZNF823, ZNF84, ZNF844, ZNF845, ZNF846, ZSCAN12, ZSCAN20, ZSCAN29, ZSCAN30, ZSCAN32, ZXDC
